Organism: Homo sapiens
Source: Probes & Drugs

Targets (14):
- COQ8A (coenzyme Q8A): biochemical pActivity 6.6
- EPHA8 (EPH receptor A8): biochemical pActivity 6.25
- SRC (SRC proto-oncogene, non-receptor tyrosine kinase): biochemical pActivity 6.7
- BMPR1B (bone morphogenetic protein receptor type 1B): biochemical pActivity 6.55
- EGFR (epidermal growth factor receptor): biochemical pActivity 6.39; cellular pActivity 4.57
- NLK (nemo like kinase): biochemical pActivity 6.39
- ACVR1 (activin A receptor type 1): biochemical pActivity 5.89
- ABL1 (ABL proto-oncogene 1, non-receptor tyrosine kinase): biochemical pActivity 6.9
- GAK (cyclin G associated kinase): biochemical pActivity 7.96; cellular pActivity 7.64
- EPHA1 (EPH receptor A1): biochemical pActivity 5.89
- LCK (LCK proto-oncogene, Src family tyrosine kinase): biochemical pActivity 6.46
- EPHB6 (EPH receptor B6): biochemical pActivity 6.89
- MAP2K5 (mitogen-activated protein kinase kinase 5): biochemical pActivity 6.37
- RIPK2 (receptor interacting serine/threonine kinase 2): biochemical pActivity 7.05

Compound: GAK inhibitor 49
